Organism: Candidozyma auris
Source: Gene Ontology annotations
Aspect: molecular function
Evidence codes: IEA electronic annotation

Genes annotated directly (1):
- CJI97_004187: enables, IEA

GO term: glutamate 5-kinase activity
Catalysis of the reaction: L-glutamate + ATP = L-glutamyl 5-phosphate + ADP + H+.
Identifier: GO:0004349
Parent terms: is a phosphotransferase activity, carboxyl group as acceptor; is a amino acid kinase activity
